Organism: Drosophila melanogaster
Source: FlyEnrichr library GO Biological Process 2018
Set type: genes annotated to a Gene Ontology biological process

Genes (15):
alpha-Spec, Apc, Apc2, atl, beta-Spec, Cep135, dar1, Fign, futsch, mlt, Patronin, shot, spas, tacc, Vhl

Set: regulation of microtubule depolymerization (GO:0031114)
